Organism: Homo sapiens
Source: miEAA, miRTarBase mature

microRNAs (33):
- hsa-miR-3194-5p
- hsa-miR-3183
- hsa-miR-301a-5p
- hsa-miR-7110-3p
- hsa-miR-92a-3p
- hsa-miR-146b-3p
- hsa-miR-4308
- hsa-miR-4680-3p
- hsa-miR-4723-3p
- hsa-miR-3173-5p
- hsa-miR-146a-3p
- hsa-miR-642a-5p
- hsa-miR-3921
- hsa-miR-6873-3p
- hsa-miR-7976
- hsa-miR-2276-5p
- hsa-miR-5187-3p
- hsa-miR-26b-5p
- hsa-miR-4653-5p
- hsa-miR-875-3p
- hsa-miR-301b-5p
- hsa-miR-3978
- hsa-miR-4427
- hsa-miR-6799-3p
- hsa-miR-665
- hsa-miR-6769b-3p
- hsa-miR-874-3p
- hsa-miR-6817-3p
- hsa-miR-4469
- hsa-miR-6858-3p
- hsa-miR-124-3p
- hsa-miR-4768-3p
- hsa-miR-6892-3p

microRNA set: RAB8A
